Organism: Homo sapiens
Source: LncTarD

Negatively regulated targets (1):
- BMI1 (BMI1 proto-oncogene, polycomb ring finger): Hirschsprung's disease, ceRNA(miR-128-1-3p), cell proliferation(+);cell migration(+); PMID 29429387

Regulator (lncRNA or gene): LOC100507600
